microRNA set: lipid modification
Species: Mus musculus
Database: miEAA, miRPathDB GO Biological process mature

microRNAs (1):
- mmu-miR-1960
